Organism: Macaca mulatta
Source: Gene Ontology annotations
Aspect: biological process
Evidence codes: IEA electronic annotation

Genes annotated directly (1):
- UQCRQ (ubiquinol-cytochrome c reductase complex III subunit VII): involved in, IEA

Further genes annotated to more specific terms (1):
ATF2

GO term: pons development
The process whose specific outcome is the progression of the pons over time, from its formation to the mature structure. The pons lies above the medulla and next to the cerebellum. The pons conveys information about movement from the cerebral hemisphere to the cerebellum.
Identifier: GO:0021548
Parent terms: is a animal gross anatomical part developmental process; part of metencephalon development
Child terms with annotated genes: abducens nucleus development (1); facial nucleus development (1)
